Organism: Homo sapiens
Source: miEAA, GO Annotations indirect mature

microRNAs (1):
hsa-miR-335-5p

microRNA set: activating MHC class I receptor activity (GO:0032397)
